Organism: Homo sapiens
Source: Gene Ontology annotations
Aspect: molecular function
Evidence codes: EXP inferred from experiment; IBA biological aspect of ancestor; IDA direct assay; IEA electronic annotation

Genes annotated directly (3):
- ALDOA: enables, IDA PMID:14766013; EXP PMID:6696436; IDA PMID:9244396; IEA; 1 more
- ALDOB: enables, IDA PMID:10625657; IDA PMID:10970798; EXP PMID:12205126; IDA PMID:17576770; 6 more
- ALDOC: enables, IDA PMID:15537755; EXP PMID:6696436; IDA PMID:9244396; IEA; 1 more

GO term: fructose-bisphosphate aldolase activity
Catalysis of the reaction: beta-D-fructose 1,6-bisphosphate = D-glyceraldehyde 3-phosphate + dihydroxyacetone phosphate.
Identifier: GO:0004332
Parent terms: is a aldehyde-lyase activity
